# phagophore assembly site

Organism: Aspergillus nidulans FGSC A4
Source: Gene Ontology annotations
Aspect: cellular component
Evidence codes: IBA biological aspect of ancestor; IEA electronic annotation; ISS sequence or structural similarity

Punctate structures proximal to the endoplasmic reticulum which are the sites where the Atg machinery assembles upon autophagy induction.

Genes annotated directly (5):
- ANIA_05912 (Arf family GTPase ARL1): is active in, IEA
- atg1 (serine/threonine protein kinase ATG1): is active in, IBA; IEA | located in, IEA
- atg13: is active in, IBA | located in, IEA; ISS
- atg4: located in, IEA; ISS
- vac8 (protein anchor VAC8): located in, IEA

Genes annotated directly: is active in, IBA | located in, IEA (4):
ANIA_04832, atg3, atg7, ANIA_04709

Genes annotated directly: is active in, IBA (7):
- ANIA_02280 (autophagy-related protein 101)
- ANIA_09448 (uncharacterized protein)
- ANIA_10213 (beclin 1)
- atg17
- atg2 (protein atg2)
- atg9
- snx4

Identifier: GO:0000407
Synonyms: PAS
Parent terms: is a cellular anatomical structure; part of cytoplasm
